# Noonan syndrome-like disorder with loose anagen hair

Organism: Drosophila melanogaster
Source: Alliance of Genome Resources disease annotations
Evidence codes: IEA electronic annotation

A RASopathy that is characterized by macrocephaly, high forehead, wide-set eyes or hypertelorism, palpebral ptosis, and low-set and posteriorly rotated ears, pluckable, sparse, thin and slow-growing hair, frequent congenital heart defects, darkly pigmented skin with eczema or ichthyosis, short stature and developmental delay.

Associated genes (1):
- Sur-8 (Sur-8): implicated via orthology, IEA based on SHOC2 (Hsa), shoc2 (Dre)

Further genes annotated to more specific terms (1):
- flw (flapwing)

Identifier: DOID:0080691
Synonyms: Noonan-like syndrome with loose anagen hair
Parent terms: is a RASopathy; is a loose anagen hair syndrome; is a Noonan Like Syndrome
Child terms with annotated genes: Noonan syndrome-like disorder with loose anagen hair 1 (1); Noonan syndrome-like disorder with loose anagen hair 2 (1)
